Organism: Caenorhabditis elegans
Source: WormEnrichr library GO Molecular Function 2018
Set type: genes annotated to a Gene Ontology molecular function

Genes (15):
dhhc-3, dhhc-10, Y57G11C.33, dhhc-6, dhhc-11, dhhc-2, dhhc-12, dhhc-4, dhhc-8, dhhc-9, spe-10, spe-21, dhhc-7, dhhc-1, ykt-6

Gene set: protein-cysteine S-acyltransferase activity (GO:0019707)
